Set: Absent auditory canals
Species: Homo sapiens
Database: Enrichr library DisGeNET
Set type: genes associated with a disease
Resource: https://www.disgenet.org

Genes (38):
- CDC45 (cell division cycle 45)
- CDC6 (cell division cycle 6)
- CDT1 (chromatin licensing and DNA replication factor 1)
- DCHS1 (dachsous cadherin-related 1)
- EFTUD2 (elongation factor Tu GTP binding domain containing 2)
- EYA1 (EYA transcriptional coactivator and phosphatase 1)
- FAT4 (FAT atypical cadherin 4)
- FGFR2 (fibroblast growth factor receptor 2)
- FKRP (fukutin related protein)
- FKTN (fukutin)
- FRAS1 (Fraser extracellular matrix complex subunit 1)
- FREM2 (FRAS1 related extracellular matrix 2)
- GLI3 (GLI family zinc finger 3)
- GMNN (geminin DNA replication inhibitor)
- GRIP1 (glutamate receptor interacting protein 1)
- GSC (goosecoid homeobox)
- HDAC8 (histone deacetylase 8)
- KMT2A (lysine methyltransferase 2A)
- LARGE1 (LARGE xylosyl- and glucuronyltransferase 1)
- NIPBL (NIPBL cohesin loading factor)
- NOTCH3 (notch receptor 3)
- ORC1 (origin recognition complex subunit 1)
- ORC4 (origin recognition complex subunit 4)
- ORC6 (origin recognition complex subunit 6)
- POMT1 (protein O-mannosyltransferase 1)
- POMT2 (protein O-mannosyltransferase 2)
- RAD21 (RAD21 cohesin complex component)
- RPL11 (ribosomal protein L11)
- RPL26 (ribosomal protein L26)
- SETD5 (SET domain containing 5)
- SF3B4 (splicing factor 3b subunit 4)
- SIX1 (SIX homeobox 1)
- SIX5 (SIX homeobox 5)
- SMC1A (structural maintenance of chromosomes 1A)
- SMC3 (structural maintenance of chromosomes 3)
- SNRPB (small nuclear ribonucleoprotein polypeptides B and B1)
- TP63 (tumor protein p63)
- TSHZ1 (teashirt zinc finger homeobox 1)
